ESCRT III complex
Schizosaccharomyces pombe, Gene Ontology annotations

A complex with membrane scission activity that plays a major role in many processes where membranes are remodelled - including endosomal transport (vesicle budding), nuclear envelope organisation (membrane closure, mitotic bridge cleavage), and cytokinesis (abscission).

Identifier: GO:0000815
Parent terms: is a ESCRT complex; is a membrane protein complex; part of endosome membrane
Aspect: cellular component
Evidence codes: IBA biological aspect of ancestor; ISM sequence model; ISO sequence orthology

Genes annotated directly (3):
- cmp7 (ESCRT III complex subunit): part of, IBA; ISM
- vps32 (ESCRT-III subunit protein Vps32): part of, ISO; IBA
- vps20 (ESCRT-III subunit protein VPS20): part of, ISO; IBA

Genes annotated directly: part of, IBA (4):
- vps24 (ESCRT-III subunit protein VPS24)
- did2 (ESCRT III complex subunit Did2)
- vps60 (sorting protein Vps60)
- did4 (ESCRT-III subunit protein DID4)
